EPB41L4A-AS1 (Homo sapiens): relations recorded in curated interaction databases

EPB41L4A-AS1 interacts with TRIM25 (BioGRID) [PMID 29117863].